# PINAFIDE

Organism: Homo sapiens
Source: DGIdb

Targets (12):
- FEN1 (flap structure-specific endonuclease 1): DTC
- GLP1R (glucagon like peptide 1 receptor): DTC
- NFE2L2 (NFE2 like bZIP transcription factor 2): DTC
- PAX8 (paired box 8): DTC
- POLB (DNA polymerase beta): DTC
- POLI (DNA polymerase iota): DTC
- POLK (DNA polymerase kappa): DTC
- RAD52 (RAD52 DNA repair protein): DTC
- RAD54L (RAD54 like): DTC
- RECQL (RecQ like helicase): DTC
- S1PR1 (sphingosine-1-phosphate receptor 1): DTC
- SMAD3 (SMAD family member 3): DTC
